Organism: Homo sapiens
Source: Harmonizome dataset HPO Gene-Disease Associations
Set type: phenotype
Association: gene-phenotype associations by mapping disease genes to disease phenotypes
Measurement: association by data aggregation

Genes (81):
- ACAD9 (acyl-CoA dehydrogenase family member 9)
- ACY1 (aminoacylase 1)
- ASNS (asparagine synthetase (glutamine-hydrolyzing))
- ATP5F1A (ATP synthase F1 subunit alpha)
- BCS1L (BCS1 ubiquinol-cytochrome c reductase complex chaperone)
- BOLA3 (bolA family member 3)
- BSCL2 (BSCL2 lipid droplet biogenesis associated, seipin)
- CHD2 (chromodomain helicase DNA binding protein 2)
- CLP1 (cleavage factor polyribonucleotide kinase subunit 1)
- COG8 (component of oligomeric golgi complex 8)
- COQ2 (coenzyme Q2, polyprenyltransferase)
- COX15 (cytochrome c oxidase assembly factor COX15)
- CPT1A (carnitine palmitoyltransferase 1A)
- D2HGDH (D-2-hydroxyglutarate dehydrogenase)
- DGUOK (deoxyguanosine kinase)
- DLD (dihydrolipoamide dehydrogenase)
- DOCK7 (dedicator of cytokinesis 7)
- FADD (Fas associated via death domain)
- FBXL4 (F-box and leucine rich repeat protein 4)
- FOXRED1 (FAD dependent oxidoreductase domain containing 1)
- GABRA1 (gamma-aminobutyric acid type A receptor subunit alpha1)
- GCDH (glutaryl-CoA dehydrogenase)
- GLUL (glutamate-ammonia ligase)
- GLYCTK (glycerate kinase)
- GNAO1 (G protein subunit alpha o1)
- HADH (hydroxyacyl-CoA dehydrogenase)
- HCN1 (hyperpolarization activated cyclic nucleotide gated potassium channel 1)
- HTRA1 (HtrA serine peptidase 1)
- IBA57 (iron-sulfur cluster assembly factor IBA57)
- LIAS (lipoic acid synthetase)
- MECP2 (methyl-CpG binding protein 2)
- MEF2C (myocyte enhancer factor 2C)
- MPC1 (mitochondrial pyruvate carrier 1)
- NDUFA1 (NADH:ubiquinone oxidoreductase subunit A1)
- NDUFA11 (NADH:ubiquinone oxidoreductase subunit A11)
- NDUFAF1 (NADH:ubiquinone oxidoreductase complex assembly factor 1)
- NDUFAF2 (NADH:ubiquinone oxidoreductase complex assembly factor 2)
- NDUFAF3 (NADH:ubiquinone oxidoreductase complex assembly factor 3)
- NDUFAF4 (NADH:ubiquinone oxidoreductase complex assembly factor 4)
- NDUFAF5 (NADH:ubiquinone oxidoreductase complex assembly factor 5)
- NDUFB3 (NADH:ubiquinone oxidoreductase subunit B3)
- NDUFB9 (NADH:ubiquinone oxidoreductase subunit B9)
- NDUFS1 (NADH:ubiquinone oxidoreductase core subunit S1)
- NDUFS2 (NADH:ubiquinone oxidoreductase core subunit S2)
- NDUFS3 (NADH:ubiquinone oxidoreductase core subunit S3)
- NDUFS4 (NADH:ubiquinone oxidoreductase subunit S4)
- NDUFS6 (NADH:ubiquinone oxidoreductase subunit S6)
- NDUFV1 (NADH:ubiquinone oxidoreductase core subunit V1)
- NDUFV2 (NADH:ubiquinone oxidoreductase core subunit V2)
- NECAP1 (NECAP endocytosis associated 1)
- NRXN1 (neurexin 1)
- NUBPL (NUBP iron-sulfur cluster assembly factor, mitochondrial)
- PCCA (propionyl-CoA carboxylase subunit alpha)
- PCCB (propionyl-CoA carboxylase subunit beta)
- PIGA (phosphatidylinositol glycan anchor biosynthesis class A)
- PNPO (pyridoxamine 5'-phosphate oxidase)
- RANBP2 (RAN binding protein 2)
- RNASEH2B (ribonuclease H2 subunit B)
- ROGDI (rogdi atypical leucine zipper)
- SCN8A (sodium voltage-gated channel alpha subunit 8)
- SH2D1A (SH2 domain containing 1A)
- SLC13A5 (solute carrier family 13 member 5)
- SLC19A3 (solute carrier family 19 member 3)
- SLC22A5 (solute carrier family 22 member 5)
- SLC25A1 (solute carrier family 25 member 1)
- SLC25A15 (solute carrier family 25 member 15)
- SLC25A22 (solute carrier family 25 member 22)
- SLC35A2 (solute carrier family 35 member A2)
- ST3GAL3 (ST3 beta-galactoside alpha-2,3-sialyltransferase 3)
- STXBP1 (syntaxin binding protein 1)
- SUCLA2 (succinate-CoA ligase ADP-forming subunit beta)
- SUCLG1 (succinate-CoA ligase GDP/ADP-forming subunit alpha)
- SYNGAP1 (synaptic Ras GTPase activating protein 1)
- TBC1D24 (TBC1 domain family member 24)
- TMEM70 (transmembrane protein 70)
- TREX1 (three prime repair exonuclease 1)
- TSEN54 (tRNA splicing endonuclease subunit 54)
- TSFM (Ts translation elongation factor, mitochondrial)
- TWNK (twinkle mtDNA helicase)
- UGT1A1 (UDP glucuronosyltransferase family 1 member A1)
- VTI1A (vesicle transport through interaction with t-SNAREs 1A)

Gene set: encephalopathy
Link: http://compbio.charite.de/hpoweb/showterm?id=HP:0001298
